Organism: Homo sapiens
Source: Human Protein Atlas

Genes (471):
AASDH, ACAT2, ACKR2, ACP6, ACTR6, ACYP1, AHSA1, AK3, ANAPC10, ANAPC16, ANKRD36, ANP32E, AP4S1, API5, ARFGEF1, ARL2, ARL4C, ARPC5L, ARV1, ASB1, ATP8B2, B3GNT2, B4GAT1, BBS2, BBS7,
BBS9, BCAS2, BCL7C, BDH1, BFAR, BLOC1S5, BNIP3, BRF2, BRIX1, BRWD1, BX664615.2, C10orf143, C12orf60, C15orf40, C17orf75, C19orf12, C2orf42, C9orf85, CAMLG, CAND1, CARNMT1, CCDC127, CCDC15, CCDC167, CCNC,
CCND2, CD52, CDC37L1, CDCA4, CDIN1, CDK9, CDKN2C, CEP41, CEP76, CFAP68, CHAF1B, CHD6, CIRBP, CKAP5, CLSTN1, CMC4, CMPK1, COG1, COG2, COIL, COPS8, COQ3, COX20, CREM, CRY1,
CSRNP2, CUL1, CYP2R1, DAXX, DBR1, DCAF8, DCUN1D5, DDHD2, DDX28, DDX31, DDX43, DDX50, DEMA1, DGCR6L, DHFR2, DIP2A, DKC1, DNAJC19, DORIP1, DSTN, DUSP11, DUSP12, DVL2, EBAG9, EBAG9UORF,
EDC3, EID2B, EID3, EIF5B, ELAC1, ENOSF1, ENPP4, ENSG00000255439, ENSG00000260371, ENSG00000267318, ENSG00000272617, ENSG00000273748, ENSG00000283782, ERG28, EXOSC8, FAM217B, FANCM, FBXO8, FCF1, FDX1, FIP1L1, FLT3LG, FMC1-LUC7L2, FRA10AC1, FTSJ1,
GABPB1, GCHFR, GDF11, GDPD5, GGA1, GIN1, GLT8D1, GMEB2, GNPTAB, GRK5, GTF2E1, GTF2I, GTF2IRD2, GTPBP8, GTSF1, HAGHL, HAUS3, HBS1L, HCFC2, HELB, HELQ, HIBCH, HNRNPA0, HNRNPLL, HPF1,
HTATSF1, ICE1, ICE2, IFT25, IMMP1L, IMP3, INTS13, IPCEF1, ISCA1, ITGA6, ITPKB, JPT2, KARS1, KCTD7, KIAA1586, KLHDC2, KLHDC4, KLHL3, KRR1, LAGE3, LAMP3, LANCL1, LEMD3, LINS1, LIPT2,
LIX1L, LRBA, LRRC8A, LRRIQ3, LSM5, LTB, LUC7L2, LYAR, LYSMD4, MACF1, MAGEH1, MAN1A2, MAZ, MCPH1, MED17, MEI1, METRN, METTL23, MIB2, MIS18A, MKS1, MLH3, MOAP1, MOB2, MOCS3,
MPHOSPH10, MPHOSPH6, MPP2, MPP7, MRFAP1L1, MRPL50, MRPS18C, MSH2, MTF2, MTO1, MTR, MTRFR, MYNN, NAE1, NAPEPLD, NASP, NCAPD2, NCBP2, NCBP2AS2, NDUFB8, NEK1, NEURL2, NFATC2, NGDN, NGRN,
NMT2, NOP53, NOSIP, NR2F6, NRL, NSMCE2, NUCKS1, NUDT16L1, NUP107, NUP133, NUP155, NUPR2, OCIAD1, ORC5, ORMDL3, P4HTM, PA2G4, PAFAH1B1, PATJ, PATL2, PBXIP1, PDCD2, PDCD7, PDS5A, PDXDC1,
PEX12, PEX14, PGAP3, PHACTR2, PHAX, PHF14, PIGC, PIGL, PIK3R1, PIK3R3, PINX1, PITHD1, PITPNC1, PITPNM2, PLCL2, PLPP1, POLH, POLR1E, POLR2H, POLR2K, POLR2M, PPAN-P2RY11, PPIH, PPME1, PPP3CC,
PPWD1, PREPL, PRIM1, PRKCI, PRPS1, PRPSAP1, PSMG4, PSTK, PTCD3, PTGER2, PUS3, PXYLP1, PYCR2, PYGO2, PYROXD1, RAB33A, RAD1, RAD17, RAD21, RAD51D, RALGAPA1, RASAL3, RASSF7, RAVER1, RBMX2,
RCN2, RHOF, RHOH, RINT1, RMND1, RNF113A, RNF34, RNF6, RNF8, RO60, RPA2, RPF1, RPF2, RPL36AL, RPS2, RSAD1, RUNX3, RWDD1, S100PBP, SAYSD1, SBDS, SCAMP3, SCML1, SCOC, SEC22A,
SEC22C, SEPHS2, SEPTIN1, SERGEF, SGO2, SHFL, SHPRH, SIGIRR, SLA2, SLC19A2, SLC35B3, SLC39A8, SLF2, SMAD3, SMC3, SMIM10L3, SMIM11, SMPD1, SMYD2, SNIP1, SNRPB2, SNRPD2, SNX4, SOCS5, SP4,
SPATA24, SPIN1, SRRT, SRSF8, SSB, SSBP1, SSBP3, STMN3, STN1, SUN2, SUPT3H, SUPV3L1, SURF2, SUSD3, SUV39H1, SVIP, TADA1, TAMM41, TBC1D10A, TBC1D10C, TBC1D17, TBC1D19, TBC1D20, TBC1D31, TCEAL3,
TCHP, TCOF1, TERF1, TGDS, THOC1, THOC2, THUMPD1, TIMM10B, TKTL1, TMC8, TMEM106C, TMEM156, TMEM209, TMEM223, TMEM41A, TMEM97, TOMM5, TOMM70, TPRKB, TRERF1, TRIM11, TRIM68, TRMO, TRMT2B, TSEN54,
TSTD2, TTC22, TUBD1, TUBGCP6, UAP1, UBA2, UBE2V1, UBE3A, UBIAD1, UBXN2A, UCHL5, UFSP2, UNG, UPK3BL1, UQCC6, URB2, USP18, USP20, USP47, UTP15, VAMP1, VAPB, VBP1, VPS51, WDR33,
WDR53, WRNIP1, XAB2, YEATS4, ZBTB24, ZBTB4, ZCRB1, ZDHHC2, ZFP90, ZMYND11, ZNF138, ZNF14, ZNF141, ZNF16, ZNF181, ZNF184, ZNF195, ZNF211, ZNF225, ZNF226, ZNF234, ZNF266, ZNF277, ZNF280B, ZNF282,
ZNF283, ZNF302, ZNF32, ZNF331, ZNF33B, ZNF416, ZNF444, ZNF500, ZNF501, ZNF507, ZNF546, ZNF557, ZNF564, ZNF569, ZNF75D, ZNF764, ZNF766, ZNF782, ZNF880, ZNHIT2, ZZZ3

Gene class: Blood expression cluster 3: Non-specific - Nuclear processes
